Organism: Xenopus laevis
Source: Gene Ontology annotations
Aspect: biological process
Evidence codes: IEA electronic annotation

Genes annotated directly (2):
- hsph1.L (heat shock protein family H (Hsp110) member 1 L homeolog): acts upstream of or within, IEA
- hsph1.S (heat shock protein family H (Hsp110) member 1 S homeolog): acts upstream of or within, IEA

GO term: positive regulation of NK T cell activation
Any process that activates or increases the frequency, rate or extent of natural killer T cell activation.
Identifier: GO:0051135
Synonyms: positive regulation of natural killer T cell activation; positive regulation of natural T cell activation; positive regulation of NK T lymphocyte activation; positive regulation of NK T-cell activation; positive regulation of NK T-lymphocyte activation; positive regulation of NKT cell activation
Parent terms: is a positive regulation of alpha-beta T cell activation; is a regulation of NK T cell activation
Regulates: positively regulates NK T cell activation
